Organism: Mus musculus
Source: Mouse Genome Informatics, Mammalian Phenotype annotations of single-gene genotypes

Genes whose perturbation gives this phenotype (10):
- Cfl1 (cofilin 1, non-muscle): Cfl1<tm1.2Wit>/Cfl1<tm1.2Wit> PMID:15649475
- Cnbp (cellular nucleic acid binding protein): Cnbp<m1Hrb>/Cnbp<m1Hrb> PMID:12588852
- Lemd2 (LEM domain containing 2): Lemd2<Gt(DD0639)Wtsi>/Lemd2<Gt(DD0639)Wtsi> PMID:25790465
- Lep (leptin): Lep<ob>/Lep<ob> PMID:16282354
- Nodal (nodal growth differentiation factor): Nodal<TgR(MPSVNeo)413.dRob>/Nodal<tm4Rob> PMID:12842913
- Ovol2 (ovo like zinc finger 2): Ovol2<tm1Xdai>/Ovol2<tm1Xdai> PMID:16423343
- Rad54l2 (RAD54 like 2 (S. cerevisiae)): Rad54l2<Gt(A016E03)Oaj>/Rad54l2<Gt(A016E03)Oaj> PMID:17374848
- Sec23a (SEC23 homolog A, COPII coat complex component): Sec23a<Gt(RRE297)Byg>/Sec23a<Gt(RRE297)Byg> PMID:26494538
- Tcof1 (treacle ribosome biogenesis factor 1): Tcof1<tm1Mjd>/Tcof1<+> PMID:16938878
- Trim71 (tripartite motif-containing 71): Trim71<em1Ktka>/Trim71<em1Ktka> PMID:35379995; Trim71<em1Ktka>/Trim71<+> PMID:35379995

Phenotype: decreased embryonic neuroepithelial cell proliferation
decrease in the expansion rate of the cells of the embryonic neuroepithelium by cell division
Identifier: MP:0012706
Synonyms: decreased embryonic neural ectoderm proliferation; decreased embryonic neuroectoderm proliferation; decreased embryonic neuroepithelium proliferation; decreased neural tube neuroepithelium proliferation; decreased neurecto-epithelial cell proliferation; reduced embryonic neural ectoderm proliferation
Parent terms: is a abnormal embryonic neuroepithelial cell proliferation
